# GGGGAAA

Organism: Gallus gallus
Source: miEAA, miRBase Seed family mature

microRNAs (1):
gga-miR-6562-5p
